regulation of natural killer cell proliferation
Homo sapiens, Harmonizome dataset GO Biological Process Annotations 2025

Any process that modulates the frequency, rate or extent of natural killer cell proliferation. (Gene Ontology, GO_0032817)

Link: http://amigo.geneontology.org/amigo/term/GO:0032817
Set type: biological process
Association: gene-biological process associations from curated gene annotations
Measurement: association by literature curation

Genes (10):
- FCGR3B (Fc gamma receptor IIIb)
- HLA-E (major histocompatibility complex, class I, E)
- IL12B (interleukin 12B)
- IL18 (interleukin 18)
- IL23A (interleukin 23 subunit alpha)
- IL23R (interleukin 23 receptor)
- JAK2 (Janus kinase 2)
- LEP (leptin)
- PTPN22 (protein tyrosine phosphatase non-receptor type 22)
- TYK2 (tyrosine kinase 2)
